Organism: Mus musculus
Source: Enrichr library MGI Mammalian Phenotype 2017
Set type: genes associated with a phenotype

Genes (56):
Mmp9, Ghrh, Il13, Il23a, Il17rc, Fcer1g, Cd74, Bcl2l1, Mir155, Irf1, Ccr2, Myd88, Cd5, HLA-DQB1, Irak1, Dusp10, Map4k3, Batf, Pdcd4, Ciita, Socs1, Lta, Csf2, Nlrp3, Btk,
Prkcq, Mog, Rftn1, Ccr6, Crh, Tyrobp, Ninj1, Cd276, Fcgr2b, Ccr8, Zfp36, Tbx21, Ghrhr, Clec4d, THUMPD3-AS1, Nlrp10, Shcbp1, Ephb6, Itgax, Nek7, HLA-E, Pla2g4a, Stk17b, Cd44, Ccr1,
Rel, Tlr9, Arid5a, HLA-DMA, CCL13, Tnfrsf1a

Set: MP:0004800 decreased susceptibility to experimental autoimmune encephalomyelitis
